# protein K33-linked deubiquitination

Organism: Bos taurus
Source: Gene Ontology annotations
Aspect: biological process
Evidence codes: IEA electronic annotation; ISS sequence or structural similarity

A protein deubiquitination process in which a K33-linked ubiquitin chain, i.e. a polymer of ubiquitin formed by linkages between lysine residues at position 33 of the ubiquitin monomers, is removed from a protein.

Genes annotated directly (5):
- A0AAF6Z7L1: involved in, IEA
- OTUD6A (OTU deubiquitinase 6A): involved in, IEA
- USP38 (ubiquitin specific peptidase 38): involved in, IEA
- YOD1 (YOD1 deubiquitinase): involved in, ISS
- ZRANB1 (zinc finger RANBP2-type containing 1): involved in, ISS

Identifier: GO:1990168
Parent terms: is a protein deubiquitination
